Organism: Homo sapiens
Source: Enrichr library Rummagene kinases
Set type: gene sets mined from supplementary tables of open-access papers
Resource: https://rummagene.com/

Genes (367):
ABCC3 ABCC4 ABCC8 ABTB3 ACADSB ACKR2 ADAMTS15 ADCY1 ADGRB2 ADGRF1 AFF3 AGTR1 AHNAK2 AK4 AK4P3 AKR1B10 AKR1B15 AKR7A2 AKR7A3 AKR7L ALDH1A3 AMPH ANXA3 ANXA8 ANXA8L1
AQP5 ARHGEF4 ARNT2 ASTN2 ATP6V1B1 ATRNL1 B3GNT3 B3GNT7 B4GALT2 BAIAP3 BCAM BCL2 BEX1 BEX2 BMPR1B BNC1 C4A C4B C4B_2 C5AR2 CA12 CA2 CACNA1H CACNB1 CACNG8
CADM2 CAP2 CCDC169 CCDC170 CCDC34 CCDC73 CCDC74A CCDC74B CCDC9B CCNE2 CD82 CDH3 CDR2L CEACAM1 CEACAM5 CEACAM6 CEACAM7 CES1 CES1P1 CFAP43 CFAP91 CHODL CHRD CHRM3 CLDN1
CLEC3A CLRN1 CLSTN2 COL13A1 COL2A1 COX6C CPA4 CPB1 CPLX1 CRYBG2 CSRP2 CSTB CTNND2 CTSL CTSV CTTNBP2 CXCL17 CYB5R2 CYP21A1P CYP21A2 CYP8B1 DCX DEGS2 DHRS2 DNAAF1
DNAH11 DNAJC12 DOC2A DPH6 DSG3 DUSP6 DUSP7 EBF4 EDN1 EEF1A2 EFCC1 EFNB2 EGFR EGLN3 ELAVL2 ELOVL2 ELP2 EPHA2 EPHB6 EPOP ERBB4 EREG ESR1 EVA1B EVL
EXOC6 F2RL1 F3 FABP5 FABP5P3 FAM234B FAT1 FAT2 FBP1 FSCN1 FSIP1 FUT2 FUT2BP GABRE GALNT12 GAMT GATA3 GFRA1 GJB2 GNA15 GNAI1 GPR143 GPR153 GRB7 GREB1
GREB1L GRPR GSDMC HAGHL HAS3 HEPHL1 HMGA2 HNF4G HOXC4 HPN HR IGDCC3 IGSF1 IL20 IL6ST INPP5J INSM1 IQCJ IRX3 ITGA3 ITGB4 KCNC2 KCNE4 KCNH1 KCNJ11
KCNK15 KCNMA1 KCNN4 KCNQ4 KIF12 KLF5 KLHDC7A KLK5 KLK6 KLK7 KRT14 KRT16 KRT17 KRT5 KRT6A KRT6B KRT6C KRT7 KYNU LAMC2 LCN2 LIPG LONRF2 LRAT LRP2
LRRC49 LY6D LYPD3 LYPD6 MACIR MALL MAPT MFSD2A MIEN1 MKX MLLT6 MRPL15 MRPS30 MUC19 MUC2 MYB MYBL1 NANOS1 NAT1 NAT2 NCCRP1 NECTIN1 NEK10 NEUROD2 NKAIN1
NOS1AP NOVA1 NPAS2 NPY1R NR2E3 NRCAM NRK NUDT8 NXNL2 PADI2 PARD6B PAX6 PBX1 PDZK1IP1 PERP PFKP PGGHG PGM1 PGR PHACTR3 PKP1 PLEKHD1 PLEKHF2 PLIN5 PNMT
PPM1J PPP1R14C PREX1 PROB1 PROM1 PRR15L PRSS22 PSCA PSG1 PSG3 PSG4 PSG6 PSG7 PSG8 PSG9 PTCHD1 PTGER3 PTHLH PTPRF PTPRT PTPRZ1 PYGB PYGL RARRES1 RASAL1
RBM24 RERG RGS11 RGS22 RHBDL2 RIBC1 RIMS3 RIMS4 RIPPLY3 RMND1 RXYLT1 S100A6 S100A7 S100A7A S100A7P3 S100A8 S100A9 SACK1A SALL2 SCEL SCUBE1 SCUBE2 SEMA3B SEMA6A SERHL
SERHL2 SERPINA1 SERPINA10 SERPINA5 SERPINA6 SERPINB5 SFN SH3RF2 SLC12A1 SLC1A2 SLC2A1 SLC34A2 SLC35F2 SLC39A6 SLC4A11 SLC5A1 SLC6A11 SLC6A14 SLC6A17 SLC6A9 SLC7A2 SLC7A8 SLITRK6 SLPI SMOC2
SORD SOSTDC1 SPATA24 SPNS2 SRARP SSTR2 STAC2 STARD3 STEAP3 STMND1 SUSD3 SYBU SYCP3 SYT16 TBX3 TFF1 TFF3 TGFBI THSD4 TINAGL1 TMEM40 TMEM45A TMEM86A TMPRSS4 TRIM2
TRIM29 TRPV6 TTC22 TUBA4A UBASH3B ULBP1 ULBP2 ULBP3 UNC13D VGLL1 VWA1 VXN WNK4 WWP1 ZNF366 ZNF648 ZNF853

Gene set: PMC10338679-41419 2023 5908 MOESM11 ESM.xlsx-DEGs HER2 Vs HER2 HR-Unnamed 4 ERBB2
Study: PMC10338679
